Organism: Xenopus laevis
Source: Alliance of Genome Resources curated wild-type expression (part 1 of 3)

Genes expressed here (812):
- 1a11.L: (NF stage 11, RNA in situ) PMID:10781937; (NF stage 10 to 12.5, RNA in situ) PMID:10781937; 2 more
- aadat.S: (NF stage 33 and 34, RNA in situ) PMID:15893974; (NF stage 18, RNA in situ) PMID:15893974
- abcf2.L: (NF stage 31 to 39, RNA in situ) PMID:15223337
- abl2.L: (NF stage 22, RNA in situ) PMID:22305799; (NF stage 10.25, RNA in situ) PMID:22305799; 1 more
- acta1.S (actin, alpha 1, skeletal muscle S homeolog): (NF stage 14 to 15, RNA in situ) PMID:21839736; (NF stage 29 and 30, RNA in situ) PMID:16248994
- acta2.L: (NF stage 42, RNA in situ) PMID:21531708
- acta4.L: (NF stage 15, RNA in situ) PMID:16289448; (NF stage 15, RNA in situ) PMID:18081928; 4 more
- actc1.L: (NF stage 13, RNA in situ) PMID:22434732; (NF stage 40, RNA in situ) PMID:20067786; 19 more
- actg1.L: (NF stage 33 and 34, RNA in situ) PMID:7848827
- acvr1.L (activin A receptor type 1 L homeolog): (NF stage 16, RNA in situ) PMID:28584091; (NF stage 20, RNA in situ) PMID:28584091; 5 more
- acvr1b.S: (NF stage 24, RNA in situ) PMID:15614766; (NF stage 10 to 11, RNA in situ) PMID:15614766; 2 more
- acvr2a.L: (NF stage 33 and 34 to 35/36, RNA in situ) PMID:28584091; (NF stage 16, RNA in situ) PMID:28584091; 4 more
- acvr2b.L: (NF stage 33 and 34 to 35/36, RNA in situ) PMID:28584091; (NF stage 37 and 38 to 39, RNA in situ) PMID:28584091; 1 more
- adam10.L: (NF stage 14, RNA in situ) PMID:9244301
- adam11.L: (NF stage 28, RNA in situ) PMID:9882486
- adam19.S: (NF stage 25, RNA in situ) PMID:19027850; (NF stage 22 to 44, RNA in situ) PMID:19027850; 1 more
- adam9.L: (NF stage 25, RNA in situ) PMID:9882486
- adamts1.L: (NF stage 8 to 11, RNA in situ) PMID:16690049; (NF stage 12, RNA in situ) PMID:16690049
- add1.S: (NF stage 11.5 to 35/36, RNA in situ) PMID:15465491
- adhfe1.S (alcohol dehydrogenase, iron containing 1 S homeolog): (NF stage 17, RNA in situ) PMID:28621427; (NF stage 22, RNA in situ) PMID:28621427
- aifm2.S: (NF stage 28, RNA in situ) PMID:15254896; (NF stage 24, RNA in situ) PMID:15254896
- ak1.L: (NF stage 13, RNA in situ) PMID:19347954
- alcam.L: (NF stage 29 and 30, RNA in situ) PMID:15614765
- aldh1a2.L: (NF stage 12, RNA in situ) PMID:16979153; (NF stage 13, RNA in situ) PMID:19595764; 34 more
- aldoa.L: (NF stage 13, RNA in situ) PMID:9427528; (NF stage 19, RNA in situ) PMID:9427528; 1 more
- alk.L: (NF stage 24 to 26, RNA in situ) PMID:28584091; (NF stage 37 and 38 to 39, RNA in situ) PMID:28584091
- angptl4.L: (NF stage 18, RNA in situ) PMID:29017031
- ank1.S: (NF stage 16 to 22, RNA in situ) PMID:30157169; (NF stage 24 to 26, RNA in situ) PMID:30157169
- ankef1.L: (NF stage 11, RNA in situ) PMID:17475493
- apln.L: (NF stage 29 and 30, RNA in situ) PMID:16876154; (NF stage 22, RNA in situ) PMID:16876154; 1 more
- aplnr.L: (NF stage 29 and 30, RNA in situ) PMID:16876154; (NF stage 40, RNA in situ) PMID:20431116; 3 more
- apobec2.L: (NF stage 13 to 21, RNA in situ) PMID:20880495
- appl2.L (adaptor protein, phosphotyrosine interacting with PH domain and leucine zipper 2 L homeolog): (NF stage 33 and 34 to 40, RNA in situ) PMID:20568240; (NF stage 32, RNA in situ) PMID:20568240
- arf6.S: (NF stage 11.5 to 15, RNA in situ) PMID:16824954
- arfgap3.S: (NF stage 13, RNA in situ) PMID:16824954; (NF stage 11, RNA in situ) PMID:16824954
- arhgap21.L: (NF stage 10.5, RNA in situ) PMID:12711552
- arid1a.S: (NF stage 26 to 32, RNA in situ) PMID:28634230
- arid3a.S (AT-rich interaction domain 3A S homeolog): (NF stage 10, RNA in situ) PMID:15680369; (NF stage 11, RNA in situ) PMID:15680369; 4 more
- arnt.S: (NF stage 35 and 36, RNA in situ) PMID:11578881; (NF stage 14, RNA in situ) PMID:11578881
- ascl1.L: (NF stage 14 to 21, RNA in situ) PMID:15261839
- atp1b1.L: (NF stage 19 to 25, RNA in situ) PMID:11686233
- atp1b3.L (ATPase Na+/K+ transporting subunit beta 3 L homeolog): (NF stage 10.5 to 20, RNA in situ) PMID:10753508
- atp2a1.S: (NF stage 18 to 45, RNA in situ) PMID:15763213; (NF stage 37 and 38, RNA in situ) PMID:21074636; 4 more
- atp6ap1.L: (NF stage 29 and 30, RNA in situ) PMID:19946730
- axin2l.S: (NF stage 33 and 34 to 35/36, RNA in situ) PMID:25156440
- bcar3.L: (NF stage 10 to 11, RNA in situ) PMID:26631802
- bix1.3.L: (NF stage 9, RNA in situ) PMID:15728676
- bix1.3.S: (NF stage 10.25 to 11, RNA in situ) PMID:12070085; (NF stage 8, RNA in situ) PMID:12070085; 2 more
- blvra.L: (NF stage 13 to 29/30, RNA in situ) PMID:9831640
- bmal1.S (basic helix-loop-helix ARNT like 1 S homeolog): (NF stage 28, RNA in situ) PMID:18716681; (NF stage 23, RNA in situ) PMID:18716681
- bmp1.L: (NF stage 62, RNA in situ) PMID:17705305
- bmp10.L: (NF stage 24 to 26, RNA in situ) PMID:28584091
- bmp2.L: (NF stage 37 and 38 to 39, RNA in situ) PMID:28584091; (NF stage 12 to 20, RNA in situ) PMID:28219948; 5 more
- bmp2.S: (NF stage 33 and 34 to 35/36, RNA in situ) PMID:25156440; (NF stage 15 to 20, RNA in situ) PMID:19660447; 1 more
- bmp3.L: (NF stage 10.5 to 13, RNA in situ) PMID:12885561
- bmp4.L: (NF stage 22 to 23, RNA in situ) PMID:28584091; (NF stage 35 and 36 to 37/38, RNA in situ) PMID:22791896; 18 more
- bmp5.L: (NF stage 22 to 23, RNA in situ) PMID:28584091; (NF stage 37 and 38 to 39, RNA in situ) PMID:28584091
- bmp7.L: (NF stage 35 and 36, RNA in situ) PMID:27320915; (NF stage 16, RNA in situ) PMID:28584091; 8 more
- bmpr1a.L: (NF stage 22 to 23, RNA in situ) PMID:28584091; (NF stage 24 to 26, RNA in situ) PMID:28584091; 4 more
- bmpr1a.S: (NF stage 33 and 34 to 35/36, RNA in situ) PMID:25156440; (NF stage 62, RNA in situ) PMID:17705305
- bmpr1b.L: (NF stage 33 and 34 to 35/36, RNA in situ) PMID:25156440; (NF stage 33 and 34 to 35/36, RNA in situ) PMID:28584091; 1 more
- bmpr2.L: (NF stage 24 to 26, RNA in situ) PMID:28584091; (NF stage 22 to 23, RNA in situ) PMID:28584091; 4 more
- bmpr2.S: (NF stage 35 and 36, RNA in situ) PMID:25156440
- bop1.S (BOP1 ribosomal biogenesis factor S homeolog): (NF stage 20 to 25, RNA in situ) PMID:21089078
- btbd6.L: (NF stage 10.5, RNA in situ) PMID:11784032; (NF stage 29 and 30, RNA in situ) PMID:18855900; 2 more
- btg2.S (BTG family member 2 S homeolog): (NF stage 10.5 to 28, RNA in situ) PMID:16179070
- c1h19orf25.L: (NF stage 10, RNA in situ) PMID:18094028; (NF stage 10.5, RNA in situ) PMID:18094028
- c2h2orf49.L: (NF stage 26, RNA in situ) PMID:16680723
- c3.L (complement C3 L homeolog): (NF stage 13, RNA in situ) PMID:18956346; (NF stage 32, RNA in situ) PMID:27389986; 1 more
- c8h19orf47.L: (NF stage 13 to 45, RNA in situ) PMID:15763213
- cacna1c.L: (NF stage 10, RNA in situ) PMID:31690785
- cacna1s.S: (NF stage 18 to 35/36, RNA in situ) PMID:11676922; (NF stage 10, RNA in situ) PMID:11676922; 1 more
- cap1.L: (NF stage 40, RNA in situ) PMID:19598124; (NF stage 26, RNA in situ) PMID:11960715; 3 more
- cap2.L: (NF stage 20, RNA in situ) PMID:19598124; (NF stage 27, RNA in situ) PMID:19598124
- carm1.S: (NF stage 25 to 40, RNA in situ) PMID:30127333; (NF stage 28, RNA in situ) PMID:30127333; 4 more
- casz1.L: (NF stage 17, RNA in situ) PMID:18410736; (NF stage 13, RNA in situ) PMID:18410736
- cbfb.S: (NF stage 31, RNA in situ) PMID:20433948; (NF stage 20 to 29/30, RNA in situ) PMID:23637333
- cbl.L: (NF stage 26 to 32, RNA in situ) PMID:28634230
- ccdc50.L: (NF stage 24, RNA in situ) PMID:15254896
- ccn2.L: (NF stage 20, RNA in situ) PMID:15105373; (NF stage 28, RNA in situ) PMID:15105373; 2 more
- ccnd2.L (cyclin D2 L homeolog): (NF stage 24, RNA in situ) PMID:12711547; (NF stage 33 and 34, RNA in situ) PMID:12711547
- cct3.S: (NF stage 29 and 30, RNA in situ) PMID:8901050
- cd38.L: (NF stage 29 and 30, RNA in situ) PMID:22223651; (NF stage 16, RNA in situ) PMID:22223651; 1 more
- cdc25a.S: (NF stage 18, RNA in situ) PMID:15084456
- cdc42.L: (NF stage 28, RNA in situ) PMID:11944942; (NF stage 12, RNA in situ) PMID:11944942; 1 more
- cdc42ep3.L: (NF stage 17, RNA in situ) PMID:31133876
- cdc42ep5.L: (NF stage 10.5, RNA in situ) PMID:23994638
- cdh11.S: (NF stage 39, RNA in situ) PMID:9739138
- cdh15.S: (NF stage 14 to 15, RNA in situ) PMID:21839736; (NF stage 20 to 21, RNA in situ) PMID:21839736
- cdh4.L: (NF stage 28, RNA in situ) PMID:18182442; (NF stage 18, RNA in situ) PMID:18182442
- cdk1.S: (NF stage 26 to 32, RNA in situ) PMID:28634230
- cdk4.S: (NF stage 15, RNA in situ) PMID:12711547; (NF stage 18, RNA in situ) PMID:12711547; 1 more
- cdkn1a.L: (NF stage 14, RNA in situ) PMID:16457797
- cdknx.L: (NF stage 11 to 13, RNA in situ) PMID:12441292; (NF stage 20, RNA in situ) PMID:20539739; 3 more
- cdx1.L: (NF stage 12.5 to 13, RNA in situ) PMID:27091726
- cdx2.L: (NF stage 20, RNA in situ) PMID:28219948; (NF stage 26 to 27, RNA in situ) PMID:12498689
- cdx4.L: (NF stage 15, RNA in situ) PMID:7906234; (NF stage 11 to 12, RNA in situ) PMID:15590738; 6 more
- cebpa.L: (NF stage 20, RNA in situ) PMID:28219948
- cebpb.S: (NF stage 22, RNA in situ) PMID:9831641
- celf1.L: (NF stage 19, RNA in situ) PMID:19757395; (NF stage 29 and 30, RNA in situ) PMID:19757395; 2 more
- celf3.L: (NF stage 25, RNA in situ) PMID:19757395; (NF stage 19, RNA in situ) PMID:19757395
- cer1.L: (NF stage 11, RNA in situ) PMID:26285158
- cer1.S: (NF stage 12, RNA in situ) PMID:22492356; (NF stage 12, RNA in situ) PMID:10673503; 2 more
- cfap43.L: (NF stage 10, RNA in situ) PMID:31884020; (NF stage 45, RNA in situ) PMID:31884020
- cfd.L: (NF stage 33 and 34, RNA in situ) PMID:23637333
- cfp.L: (NF stage 29 and 30, RNA in situ) PMID:18956346
- chfr.L: (NF stage 26 to 32, RNA in situ) PMID:28634230
- chrd.L: (NF stage 10, RNA in situ) PMID:22162130; (NF stage 10, RNA in situ) PMID:26198170; 6 more
- chrd.S (chordin, gene 1 S homeolog): (NF stage 12.5, RNA in situ) PMID:22492356; (NF stage 10.25, RNA in situ) PMID:18927149; 34 more
- chrna1.L: (NF stage 41, RNA in situ) PMID:19598125; (NF stage 32, RNA in situ) PMID:19598125; 2 more
- cirbp.L (cold inducible RNA binding protein L homeolog): (NF stage 16, RNA in situ) PMID:18687117
- ckb.L: (NF stage 25, RNA in situ) PMID:19598125; (NF stage 41, RNA in situ) PMID:19598125; 2 more
- ckm.L: (NF stage 16 to 18, RNA in situ) PMID:22434732; (NF stage 25, RNA in situ) PMID:19598125; 8 more
- clasp1.S: (NF stage 10.5, RNA in situ) PMID:22507908
- clcnkb.L: (NF stage 11 to 14, RNA in situ) PMID:25403746
- cldn5.L: (NF stage 35 and 36, RNA in situ) PMID:21069826
- cldn6.2.L: (NF stage 10.25, RNA in situ) PMID:14516656; (NF stage 24, RNA in situ) PMID:12204251; 1 more
- clip1.L: (NF stage 29 and 30, RNA in situ) PMID:22507908; (NF stage 10.5, RNA in situ) PMID:22507908
- cnbp.L: (NF stage 15, RNA in situ) PMID:9489766
- col11a1.L: (tadpole stage to 65, RNA in situ) PMID:19896938
- col18a1.L (collagen type XVIII alpha 1 L homeolog): (NF stage 37 and 38, RNA in situ) PMID:12175494; (NF stage 28, RNA in situ) PMID:12175494
- col2a1.L: (NF stage 21, RNA in situ) PMID:1918153; (NF stage 28, RNA in situ) PMID:26010523
- col9a1.L: (NF stage 55, RNA in situ) PMID:16458881
- cops2.L: (NF stage 29 and 30, RNA in situ) PMID:18472403
- crem.L: (NF stage 17, RNA in situ) PMID:27576864
- cripto.2.S (EGF-CFC family member gene 2 S homeolog): (NF stage 25, RNA in situ) PMID:16339189; (NF stage 20, RNA in situ) PMID:16339189; 1 more
- ctbp2l.S: (NF stage 13, RNA in situ) PMID:17442301; (NF stage 31, RNA in situ) PMID:17442301; 2 more
- ctdspl.S: (NF stage 17, RNA in situ) PMID:26013826
- ctnnb1.L (catenin beta 1 L homeolog): (NF stage 23 to 24, RNA in situ) PMID:1397690; (NF stage 26 to 32, RNA in situ) PMID:28634230; 1 more
- ctnnb1.S: (NF stage 11, RNA in situ) PMID:22056782; (NF stage 10.5 to 12, RNA in situ) PMID:22056782; 1 more
- cyp11a1.S: (NF stage 22, RNA in situ) PMID:15614783; (NF stage 18 to 22, RNA in situ) PMID:15614783
- cyp26a1.L (cytochrome P450 family 26 subfamily A member 1 L homeolog): (NF stage 28, RNA in situ) PMID:20969978; (NF stage 27, RNA in situ) PMID:16875885; 9 more
- cyp26a1.S: (NF stage 10.5 to 11, RNA in situ) PMID:30111657
- daam1.S: (NF stage 10.5, RNA in situ) PMID:15533824
- dab2.L: (NF stage 17 to 18, RNA in situ) PMID:17176484; (NF stage 25, RNA in situ) PMID:17176484; 4 more
- dach1.S: (NF stage 20, RNA in situ) PMID:15893974
- dact1.L: (NF stage 41, RNA in situ) PMID:11970895
- dact4.L: (NF stage 10.5, RNA in situ) PMID:28348214
- dag1.L: (NF stage 28, RNA in situ) PMID:18377887; (NF stage 19, RNA in situ) PMID:14516660; 2 more
- dand5.L: (NF stage 16, RNA in situ) PMID:17239842
- ddx39a.S: (NF stage 17, RNA in situ) PMID:19900578; (NF stage 37 and 38, RNA in situ) PMID:19900578; 1 more
- des.L: (NF stage 13 to 15, RNA in situ) PMID:22434732; (NF stage 50, RNA in situ) PMID:26996101; 4 more
- dhh.L: (NF stage 10.5 to 11, RNA in situ) PMID:30111657
- dhrs3.L: (NF stage 13, RNA in situ) PMID:20563993; (NF stage 13, RNA in situ) PMID:24045938; 2 more
- dimt1.L (DIM1 rRNA methyltransferase and ribosome maturation factor L homeolog): (NF stage 24, RNA in situ) PMID:15254896
- dio3.L: (NF stage 61, RNA in situ) PMID:9806769
- dkk1.L: (NF stage 32, RNA in situ) PMID:22196400; (NF stage 26, RNA in situ) PMID:17266950
- dleu7.L: (NF stage 10.5 to 13, RNA in situ) PMID:22939871; (NF stage 10.5, RNA in situ) PMID:22939871
- dll1.L: (NF stage 19 to 21, RNA in situ) PMID:16077089; (NF stage 13, RNA in situ) PMID:17266950; 3 more
- dll3.L: (NF stage 12, RNA in situ) PMID:16644189; (NF stage 14, RNA in situ) PMID:16644189
- dll4.L: (NF stage 20, RNA in situ) PMID:16586348
- dnah9.S: (NF stage 33 and 34, RNA in situ) PMID:19450574
- dnmbp.S: (NF stage 26, RNA in situ) PMID:30863317
- dnmt1.L: (NF stage 26 to 32, RNA in situ) PMID:28634230
- dok1.L: (NF stage 20, RNA in situ) PMID:19389709
- dvl1.L: (NF stage 25, RNA in situ) PMID:22028899; (NF stage 18, RNA in situ) PMID:25446030; 1 more
- dvl2.L: (NF stage 25, RNA in situ) PMID:22028899; (NF stage 35 and 36, RNA in situ) PMID:22028899
- dvl3.L: (NF stage 35 and 36, RNA in situ) PMID:22028899; (NF stage 18, RNA in situ) PMID:19618470; 2 more
- e4f1.L: (NF stage 27 to 28, RNA in situ) PMID:18418350
- ebf3.L: (NF stage 23, RNA in situ) PMID:21529371; (NF stage 22, RNA in situ) PMID:21839736
- ece1.L: (NF stage 18, RNA in situ) PMID:30125741
- edn1.L: (NF stage 18, RNA in situ) PMID:30125741
- edn3.L: (NF stage 28, RNA in situ) PMID:27677704; (NF stage 33 and 34, RNA in situ) PMID:27677704; 2 more
- eed.L (embryonic ectoderm development L homeolog): (NF stage 11, RNA in situ) PMID:25617436
- efnb1.L: (NF stage 26 to 27, RNA in situ) PMID:23475958; (NF stage 16, RNA in situ) PMID:28096217; 3 more
- efnb2.L: (NF stage 39, RNA in situ) PMID:28584091
- efnb2.S: (NF stage 21, RNA in situ) PMID:9259557; (NF stage 26, RNA in situ) PMID:9259557
- egfr.L: (NF stage 10 to 12.5, RNA in situ) PMID:16258939
- egln1.S: (NF stage 21 to 24, RNA in situ) PMID:22645445
- egln2.L: (NF stage 21, RNA in situ) PMID:22645445; (NF stage 24, RNA in situ) PMID:22645445
- egln3.L: (NF stage 18 to 24, RNA in situ) PMID:22645445
- egr1.L: (NF stage 10, RNA in situ) PMID:19799892; (NF stage 12, RNA in situ) PMID:10781937
- eif4a3.S: (NF stage 23, RNA in situ) PMID:9334272
- eif4g1.S: (NF stage 26 to 32, RNA in situ) PMID:28634230
- eif5b.L: (NF stage 20 to 25, RNA in situ) PMID:21069826
- elf1.L: (NF stage 37 and 38, RNA in situ) PMID:21069826
- elk1.S (ELK1, member of ETS oncogene family S homeolog): (NF stage 13 to 21, RNA in situ) PMID:19799892
- elk3.L: (NF stage 26, RNA in situ) PMID:23637333; (NF stage 26 to 27, RNA in situ) PMID:23637333
- elk4.S: (NF stage 20, RNA in situ) PMID:11731264
- elp3.L: (NF stage 20, RNA in situ) PMID:27189455
- enc1.2.L: (NF stage 13 to 14, RNA in situ) PMID:12972004
- entpd1.L: (NF stage 19 to 39, RNA in situ) PMID:16380227
- eomes.L: (NF stage 10.5, RNA in situ) PMID:22713872; (NF stage 11, RNA in situ) PMID:21687713; 1 more
- ep300.L: (NF stage 24, RNA in situ) PMID:9838038
- epb41l4a.S: (NF stage 3 (4-cell) to 35/36, RNA in situ) PMID:21556855
- epha4.L: (NF stage 10.5, RNA in situ) PMID:21147090
- epha4.S: (NF stage 26, RNA in situ) PMID:9259557; (NF stage 23, RNA in situ) PMID:9259557; 1 more
- ephb1.S (EPH receptor B1 S homeolog): (NF stage 25, RNA in situ) PMID:9259557; (NF stage 27, RNA in situ) PMID:9259557
- erbb2.S: (NF stage 10, RNA in situ) PMID:16258939
- erbb3.L: (NF stage 17 to 18, RNA in situ) PMID:16258939; (NF stage 10 to 12.5, RNA in situ) PMID:16258939
- erbb4.L: (NF stage 10 to 12.5, RNA in situ) PMID:16258939; (NF stage 17 to 18, RNA in situ) PMID:16258939
- ets1.S (v-ets avian erythroblastosis virus E26 oncogene homolog 1 S homeolog): (NF stage 37 and 38, RNA in situ) PMID:26198637; (NF stage 17 to 18, RNA in situ) PMID:9303349; 2 more
- etv1.S: (NF stage 18, RNA in situ) PMID:10096063; (NF stage 29 and 30, RNA in situ) PMID:24219979; 4 more
- etv2.L: (NF stage 26 to 27, RNA in situ) PMID:23637333; (NF stage 16, RNA in situ) PMID:20235229; 3 more
- etv6.L: (NF stage 40 to 43, RNA in situ) PMID:20412772
- eya1.L: (NF stage 29 and 30, RNA in situ) PMID:11335132
- eya2.S: (NF stage 24, RNA in situ) PMID:21089078; (NF stage 35 and 36, RNA in situ) PMID:21089078
- ezh2.L: (NF stage 11, RNA in situ) PMID:25617436
- fam89a.L: (NF stage 20, RNA in situ) PMID:25403746
- fap.L: (NF stage 61, RNA in situ) PMID:9806770
- fbn3.L: (NF stage 11 to 12, RNA in situ) PMID:16607639; (NF stage 13, RNA in situ) PMID:16607639; 1 more
- fbxw7.L: (NF stage 15 to 22, RNA in situ) PMID:20047651; (NF stage 23, RNA in situ) PMID:20047651
- fermt2.L: (NF stage 14, RNA in situ) PMID:21761481; (NF stage 10.5, RNA in situ) PMID:21761481; 1 more
- fermt3.L: (NF stage 35 and 36, RNA in situ) PMID:21761481
- fgf10.L (fibroblast growth factor 10 L homeolog): (NF stage 35 and 36, RNA in situ) PMID:27320915
- fgf10.S: (NF stage 33 and 34 to 35/36, RNA in situ) PMID:25156440
- fgf3.S: (NF stage 11, RNA in situ) PMID:18614163
- fgf4.L: (NF stage 20, RNA in situ) PMID:16644189; (NF stage 12, RNA in situ) PMID:16690049; 4 more
- fgf7.L: (NF stage 33 and 34 to 35/36, RNA in situ) PMID:25156440; (NF stage 35 and 36, RNA in situ) PMID:27320915
- fgf8.L: (NF stage 28, RNA in situ) PMID:24045938; (NF stage 20, RNA in situ) PMID:9441681; 18 more
- fgf9.S: (NF stage 33 and 34 to 35/36, RNA in situ) PMID:25156440
- fgfr1.S: (NF stage 33 and 34 to 35/36, RNA in situ) PMID:25156440
- fgfr2.L: (NF stage 33 and 34 to 35/36, RNA in situ) PMID:25156440
- fgfr3.L: (NF stage 19, RNA in situ) PMID:20044036; (NF stage 24, RNA in situ) PMID:20044036; 2 more
- fgfr4.L: (NF stage 18, RNA in situ) PMID:15128657; (NF stage 33 and 34 to 35/36, RNA in situ) PMID:25156440
- fgfrl1.L: (NF stage 13 to 14, RNA in situ) PMID:15254904; (NF stage 17 to 18, RNA in situ) PMID:15254904
- fhl3.L: (NF stage 16, RNA in situ) PMID:34161771; (NF stage 11.5 to 12, RNA in situ) PMID:34161771
- fkbp10.L (FKBP prolyl isomerase 10 L homeolog): (NF stage 10.5, RNA in situ) PMID:10842073
- fli1.S: (NF stage 23, RNA in situ) PMID:18718762; (NF stage 23, RNA in situ) PMID:12421708; 10 more
- flot1.L: (NF stage 19 to 20, RNA in situ) PMID:15517583
- flrt3.L: (NF stage 11.5, RNA in situ) PMID:17639085
- fosb.L: (NF stage 24, RNA in situ) PMID:27576864; (NF stage 18, RNA in situ) PMID:27576864; 1 more
- foxa1.L: (NF stage 32, RNA in situ) PMID:26546114
- foxa2.L: (NF stage 28, RNA in situ) PMID:8735935; (NF stage 35 and 36, RNA in situ) PMID:27320915
- foxa4.L: (NF stage 9, RNA in situ) PMID:15975940; (NF stage 11, RNA in situ) PMID:25343614
- foxb1.S: (NF stage 10 to 10.5, RNA in situ) PMID:11404077
- foxc1.L: (NF stage 20, RNA in situ) PMID:19660447; (NF stage 24 to 29/30, RNA in situ) PMID:19660447; 1 more
- foxc1.S: (NF stage 25 to 26, RNA in situ) PMID:9767159; (NF stage 11, RNA in situ) PMID:17705306; 9 more
- foxc2.L: (NF stage 15, RNA in situ) PMID:11291856; (NF stage 16, RNA in situ) PMID:8735935; 12 more
- foxd1.L: (NF stage 21 to 22, RNA in situ) PMID:11804794
- foxd2.S: (NF stage 15, RNA in situ) PMID:11804794; (NF stage 29 and 30, RNA in situ) PMID:11804794; 6 more
- foxd4l1.L: (NF stage 10.5, RNA in situ) PMID:28654420; (NF stage 10, RNA in situ) PMID:10559492; 2 more
- foxf1.L: (NF stage 28 to 29/30, RNA in situ) PMID:21763769; (NF stage 28 to 29/30, RNA in situ) PMID:10525191; 17 more
- foxf1.S: (NF stage 15, RNA in situ) PMID:11291856; (NF stage 29 and 30, RNA in situ) PMID:15229177; 3 more
- foxf2.L: (NF stage 39, RNA in situ) PMID:20336609; (NF stage 29 and 30, RNA in situ) PMID:20336609; 1 more
- foxh1.L: (NF stage 29 and 30 to 31, RNA in situ) PMID:19660447; (NF stage 1 to 16, RNA in situ) PMID:15656969; 1 more
- foxh1.S (forkhead box H1 S homeolog): (NF stage 11, RNA in situ) PMID:15656969
- foxj1.L: (NF stage 45, RNA in situ) PMID:31884020; (NF stage 10.5, RNA in situ) PMID:30428378; 4 more
- foxj1.S: (NF stage 10.5, RNA in situ) PMID:24194469; (NF stage 10.25 to 10.5, RNA in situ) PMID:24194469
- foxn3.S: (NF stage 37 and 38, RNA in situ) PMID:16525939; (NF stage 26, RNA in situ) PMID:16525939
- foxp1.S: (NF stage 41, RNA in situ) PMID:15744668; (NF stage 31, RNA in situ) PMID:15744668
- frg1.L: (NF stage 37 and 38, RNA in situ) PMID:19097195; (NF stage 26, RNA in situ) PMID:19097195; 1 more
- fry.L: (NF stage 18, RNA in situ) PMID:30375416; (NF stage 15, RNA in situ) PMID:30375416
- fryl.L: (NF stage 25, RNA in situ) PMID:30375416
- frzb.L (frizzled related protein L homeolog): (NF stage 13, RNA in situ) PMID:25343614; (NF stage 17, RNA in situ) PMID:19224982
- frzb.S (frizzled related protein S homeolog): (NF stage 12, RNA in situ) PMID:15680369
- frzb2.L: (NF stage 20, RNA in situ) PMID:10960783; (NF stage 10.5, RNA in situ) PMID:10960783; 1 more
- fstl1.L: (NF stage 29 and 30, RNA in situ) PMID:9920730; (NF stage 12 to 18, RNA in situ) PMID:9920730; 2 more
- fubp1.L (far upstream element binding protein 1 L homeolog): (NF stage 33 and 34, RNA in situ) PMID:12403722
- furin.L: (NF stage 18, RNA in situ) PMID:15844195
- fxr1.L: (NF stage 40, RNA in situ) PMID:20197067; (NF stage 20, RNA in situ) PMID:20197067; 2 more
- fxr1.S: (NF stage 13, RNA in situ) PMID:15763213
- fyn.L: (NF stage 28 to 31, RNA in situ) PMID:19123139
- fzd1.L: (NF stage 35 and 36, RNA in situ) PMID:22028899; (NF stage 25, RNA in situ) PMID:22028899
- fzd2.S: (NF stage 12, RNA in situ) PMID:10495293; (NF stage 22, RNA in situ) PMID:10495293; 5 more
- fzd3.L: (NF stage 28, RNA in situ) PMID:28427856
- fzd4.S: (NF stage 33 and 34 to 35/36, RNA in situ) PMID:25156440
- fzd5.S: (NF stage 35 and 36, RNA in situ) PMID:22028899
- fzd6.S: (NF stage 25, RNA in situ) PMID:22028899
- fzd7.L: (NF stage 25, RNA in situ) PMID:22028899; (NF stage 25, RNA in situ) PMID:10446283; 12 more
- gadd45a.S: (NF stage 10.5, RNA in situ) PMID:21854844; (NF stage 18, RNA in situ) PMID:21854844
- gadd45g.L: (NF stage 10, RNA in situ) PMID:12385755
- galnt16.L: (NF stage 27, RNA in situ) PMID:18417620; (NF stage 13, RNA in situ) PMID:18417620
- gas1.L: (NF stage 15 to 20, RNA in situ) PMID:28634230
- gask1b.S: (NF stage 10.5, RNA in situ) PMID:18956345
- gata2.L: (NF stage 26, RNA in situ) PMID:28584091; (NF stage 26, RNA in situ) PMID:11030622; 4 more
- gata3.S: (NF stage 26, RNA in situ) PMID:12421708
- gata4.L (GATA binding protein 4 L homeolog): (NF stage 13, RNA in situ) PMID:19765572; (NF stage 20 to 29/30, RNA in situ) PMID:19660447; 2 more
- gata5.S: (NF stage 17, RNA in situ) PMID:18094028; (NF stage 15 to 20, RNA in situ) PMID:19660447; 1 more
- gata6.L: (NF stage 15 to 20, RNA in situ) PMID:19660447; (NF stage 13, RNA in situ) PMID:19660447; 1 more
- gata6.S: (NF stage 9 to 13, RNA in situ) PMID:16949798
- gatm.L: (NF stage 35 and 36, RNA in situ) PMID:19598125; (NF stage 41, RNA in situ) PMID:19598125; 1 more

Structure: mesoderm
Primary germ layer that is the middle of the embryo's germ layers, between the endoderm and ectoderm.
Identifier: XAO:0000050
Parent terms: is a primary germ layer
